microRNA set: 18511220
Species: Gallus gallus
Database: miEAA, miRBase Pubmed precursor

microRNAs (16):
gga-mir-10a, gga-mir-193a, gga-mir-762, gga-mir-301b, gga-mir-1845, gga-mir-130c, gga-mir-551, gga-mir-99a, gga-mir-15c, gga-mir-216b, gga-mir-455, gga-mir-124a-2, gga-mir-22, gga-mir-214, gga-mir-458a, gga-mir-16c
